microRNA set: circRNA-3
Species: Homo sapiens
Database: miEAA, NPInter mature

microRNAs (1):
- hsa-miR-182-3p
